microRNA set: Chemical carcinogenesis - reactive oxygen species
Species: Rattus norvegicus
Database: miEAA, KEGG mature

microRNAs (41):
- rno-let-7a-5p
- rno-let-7d-5p
- rno-let-7e-5p
- rno-miR-1-3p
- rno-miR-101b-3p
- rno-miR-107-3p
- rno-miR-124-3p
- rno-miR-132-3p
- rno-miR-144-3p
- rno-miR-145-5p
- rno-miR-146a-5p
- rno-miR-150-5p
- rno-miR-181c-5p
- rno-miR-199a-5p
- rno-miR-19b-3p
- rno-miR-203a-3p
- rno-miR-206-3p
- rno-miR-21-3p
- rno-miR-21-5p
- rno-miR-212-3p
- rno-miR-216a-5p
- rno-miR-24-3p
- rno-miR-25-3p
- rno-miR-26a-5p
- rno-miR-26b-5p
- rno-miR-290
- rno-miR-292-5p
- rno-miR-29a-3p
- rno-miR-29b-1-5p
- rno-miR-29b-3p
- rno-miR-30c-1-3p
- rno-miR-338-3p
- rno-miR-34a-5p
- rno-miR-350
- rno-miR-351-5p
- rno-miR-384-5p
- rno-miR-433-3p
- rno-miR-494-3p
- rno-miR-92b-3p
- rno-miR-93-5p
- rno-miR-9a-5p
